Organism: Homo sapiens
Source: DIANA-TarBase v9

Targets supported by HITS-CLIP (86):
ENSG00000259529, CAPZB, UBE2K, LIMCH1, DCP1A, LMTK2, ARF4, SORT1, CDH11, POU3F3, BTF3L4, CSMD3, SEC23A, ABL1, PDGFC, RUNX1T1, UBE2V1, ACLY, HYLS1, DZIP3, CD151, IP6K1, TP53INP1, VTA1, ATN1,
FMC1-LUC7L2, TANC2, GTF2B, SKP1, EPC1, CKAP5, RNF31, ICE1, PRDM4, PPP4R3A, ASH1L, KLHL22, TOP2B, GNE, MAGED1, RBBP7, RGS7, ZBTB10, MET, NCAM1, IFT172, EIF4A2, TMCC1, ATP2A2, TUB,
BORCS5, HPS6, DOCK4, KLF12, NBAS, FXYD6, GNPAT, PPP2R5E, RGPD4, OPCML, ADGRL2, WDR7, CHRM3, PEDS1-UBE2V1, AFF3, STK35, ENSG00000272772, GABRB3, PIK3C3, TRAPPC10, NCKAP5, MEF2A, SPRY1, CDK19, DISP3,
SERPINI1, H2BC7, MARCHF5, ENSG00000289690, NFIX, UBA6, SORL1, GUCY1B1, PCDH11X, MAP3K7, TTC28

Targets supported by HITS-CLIP, PAR-CLIP (29):
- PRPF8 (pre-mRNA processing factor 8)
- BAZ1A (bromodomain adjacent to zinc finger domain 1A)
- BRIX1 (biogenesis of ribosomes BRX1)
- NUFIP2 (nuclear FMR1 interacting protein 2)
- CCND2 (cyclin D2)
- TLE4 (TLE family member 4, transcriptional corepressor)
- XPO5 (exportin 5)
- SPOPL (speckle type BTB/POZ protein like)
- HIPK1 (homeodomain interacting protein kinase 1)
- LUC7L2 (LUC7 like 2, pre-mRNA splicing factor)
- ZNRF2 (zinc and ring finger 2)
- DDX6 (DEAD-box helicase 6)
- NFIB (nuclear factor I B)
- CDKL5 (cyclin dependent kinase like 5)
- DYNC1H1 (dynein cytoplasmic 1 heavy chain 1)
- MEPCE (methylphosphate capping enzyme)
- FOXJ3 (forkhead box J3)
- JAK1 (Janus kinase 1)
- SYNCRIP (synaptotagmin binding cytoplasmic RNA interacting protein)
- SCAF11 (SR-related CTD associated factor 11)
- BCL6 (BCL6 transcription repressor)
- GLI3 (GLI family zinc finger 3)
- CLTC (clathrin heavy chain)
- YWHAG (tyrosine 3-monooxygenase/tryptophan 5-monooxygenase activation protein gamma)
- PPP2CB (protein phosphatase 2 catalytic subunit beta)
- ENO1 (enolase 1)
- ANKRD12 (ankyrin repeat domain 12)
- SPIN1 (spindlin 1)
- NNT (nicotinamide nucleotide transhydrogenase)

Targets supported by PAR-CLIP (1029):
AASDHPPT, ABCA12, ABHD17B, ABHD2, ABI1, ABITRAM, ABL2, ACACA, ACAD9, ACADM, ACBD3, ACOT8, ACSL3, ACSL4, ACTR8, ACVR2A, ACVR2B, ADA, ADAM10, AFAP1L2, AFF1, AFF4, AGFG1, AGO3, AGPS,
AHCY, AKAP8L, ANGEL1, ANKHD1-EIF4EBP3, ANKRD11, ANKRD17, ANKRD28, ANKRD33B, ANKRD52, ANP32E, ANXA7, AP1G1, AP2B1, APBA3, APH1A, APOBEC3D, APPBP2, AQP3, AREL1, ARF1, ARFGEF1, ARFIP2, ARHGAP30, ARHGAP5, ARID1A,
ARID4B, ARID5B, ARK2N, ARL15, ARL2BP, ARL5A, ARL5B, ARL6IP1, ARL6IP5, ARL8B, ARNT, ARPC3, ARPP19, ARRDC4, ARV1, ASCC3, ASNS, ASPH, ASTE1, ASXL1, ATF6B, ATF7IP, ATG14, ATG9A, ATL1,
ATM, ATMIN, ATP11B, ATP13A3, ATP2C1, ATP5F1A, ATP5F1B, ATP5PO, ATP6V1A, ATP6V1B2, ATP6V1D, ATXN7L3B, AURKB, AZIN1, B4GALT3, BACH1, BAG3, BCLAF1, BCOR, BIRC6, BLCAP, BLM, BLTP1, BLTP3B, BMPR2,
BNIP3L, BPGM, BRD10, BRD4, BTBD7, BTG1, BTG2, BUD13, C18orf54, C19orf25, C21orf91, C2CD5, C5orf24, C6orf62, C6orf89, CAB39, CAD, CALM1, CAND1, CAPZA1, CASP4, CAT, CBX5, CCDC71L, CCNA2,
CCNDBP1, CCNG2, CCNT2, CCNY, CCT2, CD200R1, CD22, CD226, CD2AP, CD59, CDAN1, CDC14A, CDC42SE1, CDC50A, CDH18, CDK1, CDK8, CDKN1B, CDKN2AIP, CELF1, CENPN, CENPQ, CEP350, CEP63, CERS2,
CERS6, CERT1, CHD2, CHD3, CHD7, CHD8, CHD9, CHIC1, CHMP1A, CHPF2, CHRNA10, CHTF8, CHURC1, CIC, CIP2A, CIT, CLDN12, CLIP1, CLN6, CLPTM1, CNIH1, CNOT11, CNOT4, CNOT6, COPB1,
COPG1, COPZ1, COQ10B, COTL1, CPEB2, CPNE3, CPNE8, CRBN, CREB1, CRYBG1, CSNK1A1, CSNK2A2, CSNK2A3, CSRP1, CSTF1, CSTF2T, CTNNA1, CTNNB1, CUX1, CYFIP2, DAAM1, DCAF13, DCAF7, DCK, DCTN4,
DCTN5, DCTN6, DDX17, DDX3X, DEDD, DENND11, DGCR2, DHX15, DHX33, DHX8, DIDO1, DNAAF2, DNAJB9, DNAJC11, DNAJC25, DNAJC7, DOCK2, DPYD, DR1, DROSHA, DSCC1, DTNA, DTWD2, DUSP1, DUSP16,
E2F4, E2F5, EBF1, ECH1, ECPAS, EEF2, EFR3A, EIF2AK2, EIF3A, EIF3B, EIF4A3, EIF5A2, ELF1, ELK1, ELK4, ELMO1, ELOA, ELP3, EMC1, EMP2, EMP3, EMSY, ENSG00000251357, ENTPD1, ENTREP3,
EPC2, EPHA7, EPSTI1, ERBIN, ERC1, ERI3, ETNK1, ETS1, EVI5, EXOC4, EXOSC10, EXT1, EXTL2, EYA3, FAM117B, FAM120A, FAM168B, FAM171B, FAM174A, FAM222B, FAM8A1, FASTKD2, FBN1, FBXL20, FBXO45,
FBXW7, FDFT1, FEM1B, FEM1C, FERRY3, FIBP, FIZ1, FLOT1, FNBP4, FNIP1, FOCAD, FOXM1, FOXN3, FRS2, FUBP1, G3BP2, GAB2, GABPA, GALNT13, GATAD2B, GATC, GDI1, GEMIN4, GFM2, GFPT1,
GGA2, GGNBP2, GGPS1, GINM1, GLRX3, GLUD1, GMCL1, GMFB, GNA13, GNAI2, GNAI3, GNB1, GNB4, GNPDA2, GOSR1, GPD2, GPM6A, GPR155, GPR180, GPS2, GRB2, GRINA, GSK3A, GSK3B, GSTA4,
GTF2A1, GTF2H3, GTF3C4, GTPBP3, GUCD1, HAPSTR1, HAUS3, HAUS5, HBP1, HCFC2, HDAC3, HDAC5, HDGFL3, HEATR1, HEATR5A, HEG1, HERPUD1, HIC1, HIC2, HIPK3, HIVEP2, HLA-DMB, HLA-DRA, HMG20A, HMGXB4,
HNRNPAB, HNRNPDL, HNRNPF, HNRNPR, HNRNPU, HOXA1, HOXA13, HOXB3, HOXC8, HSBP1, HSDL1, HSP90AB1, HSPA4L, HSPA8, HSPH1, HTATIP2, HTR6, HUWE1, HYCC2, IARS2, IER3, IFI27L2, IKZF2, IL2RB, IL6ST,
ILF2, IMPDH2, INO80D, INSR, INTS15, INTS4, INTS6, IPMK, IPO7, IRAK1, IRF2BP2, ISG20L2, IST1, ITFG2, ITM2C, ITPRIPL2, ITSN1, JMJD1C, JMY, JOSD1, JPT1, JUN, KALRN, KANSL1, KARS1,
KBTBD2, KCMF1, KDELR2, KDM2A, KDM5B, KDM5C, KHDC4, KIAA1143, KIF18A, KIF3A, KLF7, KLF9, KLHL15, KLHL42, KLHL8, KMT2A, KMT2D, KMT2E, KPNA1, KPNA3, KPNA6, KPNB1, KRABD2, KRIT1, LAMTOR2,
LAMTOR3, LARGE1, LARP4, LARS1, LATS1, LBR, LCOR, LDHB, LENG8, LGR4, LIN7C, LIPA, LITAF, LRCH3, LRRC41, LRRC58, LRRC8D, LRRCC1, LSM14A, LYRM4, LZTFL1, M6PR, MACC1, MACF1, MACROH2A1,
MAGED2, MAK16, MAML1, MAP1B, MAP3K2, MAP3K5, MAP4K1, MAP4K3, MAPK1IP1L, MARCHF6, MARCHF7, MARCHF8, MATR3, MBD4, MBNL1, MBNL3, MCL1, MCMBP, MDM2, MED1, MED13, MED13L, MED14, MEF2D, METAP1,
METAP2, METTL23, METTL5, MEX3A, MEX3C, MFF, MFSD6, MGA, MID1IP1, MIDN, MIGA1, MINDY2, MMS19, MORF4L2, MRPL19, MRPL37, MRPL42, MRPL9, MSL2, MT-CO1, MT-ND4L, MTF1, MTF2, MTHFD1, MTMR6,
MTPN, MTREX, MTUS1, MUC20, MYCBP2, MYO10, MYO9B, NAA10, NAA60, NAGK, NAMPT, NANP, NAP1L5, NBR1, NCAPD2, NCKAP1, NCOA2, NCOA6, NDFIP1, NDRG3, NDUFS1, NEDD4L, NEK4, NEK9, NENF,
NFAT5, NFATC3, NFE2L1, NFE2L2, NFKB1, NFKBIA, NFS1, NHLRC3, NISCH, NIT1, NKRF, NOB1, NOCT, NOL4L, NOLC1, NOTCH2, NPAT, NPHP3, NR3C1, NR3C2, NRBP1, NRP1, NRROS, NSD1, NSD2,
NSD3, NSMCE3, NSUN2, NT5C3A, NTM, NUB1, NUP107, NUP153, NUP155, NUP205, NUP37, NXN, OAZ1, OAZ2, ORC2, ORMDL3, OSBP, OSBPL9, OST4, OTUD4, P2RY10, PAK2, PALM2AKAP2, PALS1, PAN3,
PARP1, PARP12, PARP6, PARP8, PATL1, PAWR, PCGF5, PCM1, PCNX1, PCNX4, PDCD10, PDE4B, PDLIM5, PDZD2, PFAS, PHACTR4, PHAF1, PHB1, PHF12, PHF19, PHF20L1, PHIP, PHLDB2, PICALM, PIGW,
PIK3C2A, PIK3CA, PIM2, PKM, PLAG1, PLCXD1, PLEKHA6, PLEKHF2, PLK1, PLPP3, PNN, PNPLA2, POFUT1, POLD3, POLDIP2, POLR1D, POLR2B, POLR3D, POR, POU2AF1, PPARA, PPM1A, PPM1K, PPP1CC, PPP1R11,
PPP1R12A, PPP1R8, PPP1R9A, PPP2CA, PPP3R1, PPP4R2, PPRC1, PPTC7, PRC1, PRELID3B, PRIM1, PRKAA1, PRKACA, PRKDC, PRPF38B, PRPF40A, PRR12, PRR14L, PRRC2C, PSAT1, PSEN1, PSENEN, PSMA5, PSMB2, PSMB4,
PSMD2, PSMD5, PSMD6, PSME3, PSME4, PTAFR, PTAR1, PTBP3, PTCH2, PTDSS1, PTER, PTPN1, PTPN2, PTPN4, PTPRC, PURB, PUS7, PWWP2A, PYGO2, QARS1, QKI, QSER1, RAB14, RAB30, RAB3GAP1,
RAB3GAP2, RAB5B, RABGAP1, RABGAP1L, RAF1, RANBP9, RAP2C, RASAL3, RASD1, RASGRP3, RASSF2, RASSF8, RAVER2, RBBP6, RBL1, RBM12, RBM26, RBM48, RBMS3, RC3H2, RDH10, RELB, RERE, RETREG2, REV3L,
RFX7, RFXANK, RHEBL1, RHNO1, RHOBTB2, RHOG, RIMOC1, RLF, RNF111, RNF141, RNF181, RNF19A, RNF216, RORA, RPA1, RPF1, RPL15, RPL9, RPRD2, RPS14, RRM2B, RRP9, RTL8C, RTN4, RXYLT1,
S100PBP, S1PR1, S1PR2, SACK1H, SAMD8, SAMD9, SAR1A, SC5D, SCAP, SCD, SCD5, SCIN, SDHD, SEC16A, SEC24B, SEC31A, SEMA4D, SENP5, SEPTIN1, SERINC1, SERPINB9, SESN2, SETD7, SF3A3, SF3B1,
SFPQ, SFT2D2, SHMT2, SHOC2, SIPA1L1, SIRT1, SKIC2, SKIC3, SLC1A5, SLC23A2, SLC25A13, SLC25A6, SLC2A14, SLC30A7, SLC35A4, SLC35A5, SLC35E2A, SLC38A1, SLC38A2, SLC39A1, SLC68A1, SLC6A9, SLC71A1, SLC71A3P, SLC7A6,
SLC7A7, SLF2, SLK, SLMAP, SLU7, SMAD4, SMAP1, SMARCA2, SMARCAL1, SMARCC1, SMG7, SMNDC1, SMUG1, SMURF2, SNAP47, SNAPC3, SNHG32, SNRPB, SNTB2, SNX12, SNX18, SNX3, SOAT1, SON, SP3,
SPAG1, SPATS2L, SPRED1, SPTLC1, SRRM2, SRSF1, SS18, SSPN, ST7, STAM, STK24, STK4, STX12, STX6, STXBP3, SUGT1, SUPT16H, SYNGAP1, SYNJ1, SYNPO, SYPL1, TAB2, TAF4, TAF5L, TAF9B,
TAOK1, TAOK3, TARDBP, TAX1BP1, TBC1D20, TBC1D2B, TBC1D31, TBCEL, TBCK, TBK1, TBL1XR1, TCERG1, TCF3, TECPR2, TEP1, TFRC, TGDS, TGFBRAP1, THAP1, THOC2, THOC5, THUMPD3, TINF2, TKT, TMBIM1,
TMED10, TMED7, TMEM106A, TMEM126B, TMEM127, TMEM192, TMEM243, TMEM62, TMEM65, TMEM94, TMOD3, TMPO, TMTC3, TNFAIP8, TNFRSF10B, TNFRSF13C, TNIK, TNPO1, TNPO2, TNRC6B, TOGARAM1, TOMM22, TOP1, TOPORS, TPD52,
TPI1, TPR, TPRKB, TRAF3, TRAK2, TRAM1, TRAM1L1, TRAM2, TRANK1, TRAPPC8, TRIB1, TRIM26, TRIO, TRIP11, TRRAP, TSC22D3, TSPAN14, TTC17, TTC19, TTI1, TTLL4, TTLL5, TUBA1B, TUBGCP4, TUT4,
UBAP2L, UBE2B, UBE2D3, UBE2S, UBE2W, UBL3, UBN2, UBQLN1, UBR2, UBR4, UBR5, UCK2, UHMK1, UHRF2, UPP1, USF3, USP24, USP30, USP47, USP7, USP9X, UTP18, UTP23, VAMP2, VBP1,
VCF1, VDAC1, VGLL4, VHL, VPS37A, VPS4B, VPS51, WBP2, WDFY1, WDR46, WDR77, WDR82, WEE1, WIZ, WWTR1, XPO1, XPO7, XPOT, XRCC3, YARS2, YIPF5, YWHAB, ZBED6, ZBTB2, ZBTB20,
ZBTB38, ZBTB5, ZC3H12C, ZDHHC3, ZEB1, ZFAND3, ZFHX3, ZFP36, ZFP36L2, ZFP82, ZFP91, ZFR, ZMAT3, ZMYM3, ZNF100, ZNF107, ZNF121, ZNF138, ZNF141, ZNF207, ZNF208, ZNF253, ZNF254, ZNF257, ZNF264,
ZNF266, ZNF275, ZNF30, ZNF317, ZNF394, ZNF41, ZNF426, ZNF429, ZNF43, ZNF430, ZNF431, ZNF451, ZNF460, ZNF493, ZNF506, ZNF507, ZNF548, ZNF551, ZNF559, ZNF561, ZNF595, ZNF623, ZNF626, ZNF627, ZNF629,
ZNF66, ZNF664, ZNF675, ZNF676, ZNF678, ZNF680, ZNF681, ZNF689, ZNF708, ZNF711, ZNF714, ZNF724, ZNF726, ZNF728, ZNF730, ZNF765, ZNF800, ZNF827, ZNF85, ZNF865, ZNF91, ZNF92, ZNF93, ZSCAN25, ZSWIM1,
ZSWIM6, ZUP1, ZW10, ZXDB

Targets supported by qCLASH (1):
MT-ND4

microRNA: hsa-miR-3679-5p
